Streptococcus pyogenes MGAS8232: curated Gene Ontology annotations
Source: UniProt-GOA
Evidence codes: EXP inferred from experiment; ISS sequence or structural similarity

2-amino-4-hydroxy-6-hydroxymethyldihydropteridine diphosphokinase activity (molecular function, GO:0003848)
- folK (2-amino-4-hydroxy-6-hydroxymethyldihydropteridine pyrophosphokinase): enables, ISS

2-dehydropantoate 2-reductase activity (molecular function, GO:0008677)
- apbA (2-dehydropantoate 2-reductase): enables, ISS

NAD binding (molecular function, GO:0051287)
- hasB (UDP-glucose 6-dehydrogenase): enables, ISS
- gap (Glyceraldehyde-3-phosphate dehydrogenase): enables, ISS

UDP-glucose 6-dehydrogenase activity (molecular function, GO:0003979)
- hasB: enables, ISS

cysteine-type endopeptidase activity (molecular function, GO:0004197)
- speB (Streptopain): enables, ISS

glyceraldehyde-3-phosphate dehydrogenase (NAD+) (phosphorylating) activity (molecular function, GO:0004365)
- gap: enables, ISS

glycerol kinase activity (molecular function, GO:0004370)
- glpK (Glycerol kinase): enables, ISS

guanine phosphoribosyltransferase activity (molecular function, GO:0052657)
- hpt (Hypoxanthine-guanine phosphoribosyltransferase): enables, ISS

hypoxanthine phosphoribosyltransferase activity (molecular function, GO:0004422)
- hpt: enables, ISS

poly(ADP-ribose) glycohydrolase activity (molecular function, GO:0004649)
- spyM18_1168 (Protein-ADP-ribose hydrolase): enables, ISS

glycerol metabolic process (biological process, GO:0006071)
- glpK: involved in, ISS

symbiont-induced defense-related programmed cell death (biological process, GO:0034050)
- speB: involved in, ISS

symbiont-mediated evasion of host immune response (biological process, GO:0042783)
- speB: involved in, ISS

symbiont-mediated suppression of host autophagy (biological process, GO:0140321)
- speB: involved in, ISS

cytoplasm (cellular component, GO:0005737)
- apbA: located in, ISS

extracellular region (cellular component, GO:0005576)
- slo (Streptolysin O): located in, ISS
- speB: located in, EXP PMID:7516997

host cell cytoplasm (cellular component, GO:0030430)
- speB: located in, ISS

host cell cytosol (cellular component, GO:0044164)
- speB: is active in, ISS

host cell plasma membrane (cellular component, GO:0020002)
- slo: located in, ISS

host extracellular region (cellular component, GO:0043655)
- speB: located in, EXP PMID:7516997; is active in, ISS

plasma membrane (cellular component, GO:0005886)
- oppF (Oligopeptide transport ATP-binding protein OppF): located in, ISS
